Organism: Candida albicans SC5314
Source: Gene Ontology annotations
Aspect: biological process
Evidence codes: IBA biological aspect of ancestor

Genes annotated directly (1):
- HTS1 (histidine--tRNA ligase): involved in, IBA

GO term: histidyl-tRNA aminoacylation
The process of coupling histidine to histidyl-tRNA, catalyzed by histidyl-tRNA synthetase. The histidyl-tRNA synthetase is a class-II synthetase. The activated amino acid is transferred to the 3''-OH group of a histidine-accetping tRNA.
Identifier: GO:0006427
Parent terms: is a tRNA aminoacylation for protein translation
